abnormal circadian behavior persistence
Mus musculus, Mouse Genome Informatics, Mammalian Phenotype annotations of single-gene genotypes

anomaly in the ability for an animal to retain a circadian behavior when time cues are removed

Identifier: MP:0020471
Synonyms: abnormal circadian behaviour persistence
Parent terms: is a abnormal circadian behavior
Child terms with annotated genes: arrhythmic circadian behavior persistence (9)

Genes whose perturbation gives this phenotype (4):
- Cry2 (cryptochrome circadian regulator 2): Cry2<tm1Asn>/Cry2<tm1Asn> PMID:10518585
- Clock (clock circadian regulator): Clock<m1Jt>/Clock<m1Jt> PMID:8171325
- Kdm1a (lysine (K)-specific demethylase 1A): Kdm1a<tm1.1Sbae>/Kdm1a<tm1.1Sbae> PMID:24582500
- Vipr2 (vasoactive intestinal peptide receptor 2): Vipr2<tm1Ajh>/Vipr2<tm1Ajh> PMID:12086606

Further genes annotated to more specific terms (7):
Bmal1, Id2, Per1, Per2, Prokr2, Vip, Zfhx3
